autosomal dominant limb-girdle muscular dystrophy type 2
Rattus norvegicus, Rat Genome Database disease ontology annotations

An autosomal dominant limb-girdle muscular dystrophy that has material basis in heterozygous mutation in the TNPO3 gene on chromosome 7q32.

Identifier: DOID:0110304
Synonyms: autosomal dominant limb-girdle muscular dystrophy type 1F; LGMD1F; muscular dystrophy limb-girdle type 1F
Parent terms: is a autosomal dominant limb-girdle muscular dystrophy
Evidence codes: ISO sequence orthology

Genes annotated directly (1):
- Tnpo3 (transportin 3): ISO from CTD; ISO from OMIM; ISO from ClinVar PMID:16199547
